Organism: Gallus gallus
Source: Gene Ontology annotations
Aspect: biological process
Evidence codes: IBA biological aspect of ancestor; IEA electronic annotation

Genes annotated directly (4):
- ME1 (malic enzyme 1): involved in, IEA
- NOCT (nocturnin): involved in, IEA
- IDH2: involved in, IBA
- IDH1: involved in, IBA

Further genes annotated to more specific terms (17):
- ALDH1L2 (aldehyde dehydrogenase 1 family member L2)
- NADK2 (NAD kinase 2, mitochondrial)
- H6PD (hexose-6-phosphate dehydrogenase (glucose 1-dehydrogenase))
- NUDT12 (nudix hydrolase 12)
- RPEL1 (ribulose-5-phosphate-3-epimerase like 1)
- PGD (phosphogluconate dehydrogenase)
- TALDO1 (transaldolase 1)
- SHPK (sedoheptulokinase)
- RBKS (ribokinase)
- NADK (NAD kinase)
- TKT (transketolase)
- NMNAT2 (nicotinamide nucleotide adenylyltransferase 2)
- NAMPTP1 (nicotinamide phosphoribosyltransferase pseudogene 1)
- RPIA (ribose 5-phosphate isomerase A)
- PGLS (6-phosphogluconolactonase)
- PRPS2 (phosphoribosyl pyrophosphate synthetase 2)
- NNT (nicotinamide nucleotide transhydrogenase)

GO term: NADP+ metabolic process
The chemical reactions and pathways involving nicotinamide adenine dinucleotide phosphate (NADP+), a coenzyme that interconverts with its reduced form, NADPH, in many redox and biosynthetic reactions.
Identifier: GO:0006739
Synonyms: NADP (oxidized) metabolic process; NADP (oxidized) metabolism; NADP (reduced) metabolic process; NADP (reduced) metabolism; NADP metabolic process; NADP metabolism
Parent terms: is a purine nucleotide metabolic process; is a nicotinamide nucleotide metabolic process
Child terms with annotated genes: NADPH regeneration (12); NADP+ biosynthetic process (4); NADP+ catabolic process (1)
